Organism: Homo sapiens
Source: Harmonizome dataset DisGeNET Gene-Disease Associations
Set type: disease
Association: gene-disease associations curated from genetic association studies
Measurement: genetic association by data aggregation from genome-wide association and other genetic association studies

Genes (8):
PABPN1 LAMA3 COL7A1 COL17A1 LAMB3 PLEC LAMA2 LAMC2

Gene list: Late-Onset Muscular Dystrophy
Link: https://www.disgenet.org/browser/0/1/0/C4024942
